Organism: Mus musculus
Source: Enrichr library MGI Mammalian Phenotype Level 3
Set type: genes associated with a phenotype

Genes (529):
Abca1, Abca12, Abca3, Abcg1, Acan, Ace2, Ackr3, Acvr1b, Acvr2a, Acvr2b, Acvrl1, Ada, Adam17, Adamts2, Adipoq, Aff4, Aldh1a1, Aldh1a2, Aldh1a3, Alx1, Alx3, Ano1, Ap3b1, Apaf1, Apoe,
Aqp3, Arid4a, Arsb, Dok1, Ascl1, Atf2, Atg5, Atmin, Atp2a1, Atp7a, Axin1, B3gnt2, B4galt1, B9d2, Bag6, Bax, Bbs1, Bbs4, Bcl2, Bclaf1, Bid, Blmpf1, Blmpf2, Blmpf3, Blmpf4,
Blmpf5, Bloc1s6, Bmal1, Bmp4, Bmp5, Bmp7, Bmper, Bmpr1a, Bplpf1, Braf, C3ar1, Cpb2, Carm1, Casp3, Casp8, Casp9, Cav1, Cav2, Cbs, Cby1, Ccl16-ps, Ccn2, Cd81, Cdc73, Cdkn1a,
Cdkn2c, Cdon, Cebpa, Cebpg, Celsr3, Cfc1, Cfld1, Cfld2, Cfld3, Cfld4, Cftr, Chd2, Chd7, Chrd, Chuk, Cited2, Clca1, Clec7a, Clic5, Cmklr1, Col11a1, Col1a1, Col2a1, Col3a1, Crebbp,
Crhr1, Crk, Csf1, Csf2, Csf2rb, Ctnnb1, Ctnnbip1, Ctsa, Ctsk, Cux1, Cxcr2, Cxcr3, Cyld, Cyp1a2, Cyp2g1, Cysltr2, Dand5, Dbnl, DDE, Dedd, Dhcr7, Diaph1, Disp1, Dkc1, Dkk1,
Dlg1, Dlx5, Dlx6, Dmrt2, Dnah11, Dnah5, Dnm1l, Dok7, Dph1, Dppa4, Dusp1, E2f1, E2f4, Ebf2, Eda, Edaradd, Efemp2, Efnb1, Egfr, Egln1, Egr1, Eif6, Elavl1, Eln, Eng,
Entpd1, Ep300, Epha3, Epor, Errfi1, Esr1, Esr2, Etv5, Eya1, F11, Fas, Fat1, Fbln1, Fbln5, Fbn1, Fen1, Fgf10, Fgf23, Fgf9, Fgfr2, Fgfr3, Fgfrl1, Flna, Fntb, Foxa2,
Foxc1, Foxf1, Foxg1, Foxh1, Foxm1, Foxp3, Foxp4, Fpr2, Fras1, Frem2, Fst, Fut8, Fuz, Fxr1, Fzd3, G3bp1, Gas1, Gata1, Gata4, Gbx2, Gdf1, Gdf11, Git1, Glce, Gli1,
Gli2, Gli3, Gna11, Gnas, Gpc3, GPG1, GPG2, GPG3, GPG4, GPG5, Gpr4, Grb10, Grem1, Grin1, Gsc, Gucy1a1, Gys1, Hba, Hbb, Hbegf, Hck, Hes1, Hesx1, Hey2, Hhex,
Hhip, Hif1a, Hif3a, Hip1, Hlx, Hoxa1, Hoxa3, Hoxa5, Hoxb3, Hoxc, hph1, HPLD, Hprt1, Hps1, Hras, Hs6st1, Hsd11b1, Hspa5, Hyal1, Hydin, Id1, Ifna6, Ifng, Ift88, Igf1,
Igf2r, Igh, Il4ra, Ilk, Inpp5d, Invs, Itch, Itga3, Itga9, Itgb4, Itgb6, Jmjd6, Jund, Elk3, Kcnq1ot1, Kdm6b, Kif3a, Kifap3, Klf2, Klf5, Kmt5b, Kras, Krt14, Lama5, Lamb3,
Lamc1, Ldha, Lefty1, Lfng, Lhx4, Lims1, Lipa, Tbx1, Lmnb1, Lmo7, Loxl1, Lpcat1, Lpl, LRM1, LRM2, Lrp2, Lrp4, Lrp6, Ltb, Ltbp4, Lyst, Lyz2, Madd, Man1a2, Man2a1,
Mapk14, Mapk6, Mapk8, Mapk8ip3, Mark2, Med1, Meg3, Megf8, Meis1, Meox2, Mesp1, Mgp, Mgrn1, Mir126a, Mir155, MIR17-92, Mkks, Mks1, Atr, Mmp12, Mmp14, Mmp2, Mmp9, Mnx1, Morf4l1,
Mtap, Mycn, Myf5, Myl2, Myog, n-TUtca2, Ncf1, Ndst1, Nfe2l2, Nfib, Nkx2-1, Nkx2-3, Nkx2-5, Nkx2-9, Nodal, Nog, Nol3, Nos1, Nos2, Nos3, Notch2, Npas3, Npc1, Npr2, Nr3c1,
Nrp2, Ofd1, Osr1, Otx2, Pam, Pax3, Pax6, Pax7, Pax9, Pbrm1, Pbx1, Pcsk5, Pcsk6, Pdgfa, Pdgfc, Pdgfra, Pdpn, Pecam1, Pgap1, Phip, Pitx2, Pkdcc, Pla2g15, Plagl1, Plat,
Plau, Plaur, Plg, Plod3, Pnpla2, Polb, Pou2f1, Ppargc1a, Prdm16, Prdx6, Prkar1a, Pkd1, Pkd2, Prkdc, Prkra, Prop1, Prrx1, Psen1, Psen2, Pten, Ptger4, Ptges3, Ptgs2, Ptk2, Ptk7,
Ptpn11, Ptpn6, Ptprd, Pura, Pygo2, Radpf1, Radpf2, Radpf3, Radpf4, Raf1, Rag1, Rai1, Rara, Rarb, Rarg, Rbl1, Rdh10, Relb, Ret, Ripk4, Robo1, Ror2, Ror1, Rora, Rpgrip1l, Rspo2, Runx2,
Runx3, Rxfp1, Rxra, S1pr3, Safb, Sall3, Satb2, Sav1, Sc5d, Scgb1a1, Scnn1g, Sele, Serpine1, Sfn, Sftpa1, Sftpb, Sftpc, Sftpd, Sgpl1, Spp1, Sharpin, Shh, sho, Shoc2, Sim2,
Six1, Six3, Slc23a2, Slc27a4, Slc2a10, Slc35c1, Smad9, Smgd1, Smo, Smpd1, Socs1, Socs2, Sox11, Sox2, Sox4, Sox9, Sp6, Spdef, Speg, Spry2, Spta1, Stat6, Stk36, Sulf2, Supv3l1,
Syne1, Tab1, Tacr1, Tbx21, Tbx22, Tcf21, Tcof1, Tcra, Tcra-J, Tcrb, Tekt2, Tfap2a, Tgfb1, Tgfb2, Tgfb3, Thbd, Thbs1, Thy1, Tie1, Timp3, Tlr2, Tlr4, Tnfrsf11a, Tnfrsf1a, Tns3,
Tom1l2, Top3b, Traf4, Trim55, Trim71, Trip11, Trp73, Trpc2, Trps1, Tshz1, Ttll1, Twsg1, Vangl1, Vdac3, Vegfa, Vmn2r81, Wnt1, Wnt2, Wnt5a, Wnt7b, Wt1, Wwtr1, Xrcc2, Zeb1, Zfp423,
Zfpm2, Zic3

Gene list: MP0002132 abnormal respiratory system
